podosome assembly
Gallus gallus, Gene Ontology annotations

The aggregation, arrangement and bonding together of a set of components to form a podosome, an actin-rich adhesion structure characterized by formation upon cell substrate contact and localization at the substrate-attached part of the cell.

Identifier: GO:0071800
Parent terms: is a protein-containing complex assembly; is a plasma membrane bounded cell projection assembly
Aspect: biological process
Evidence codes: IBA biological aspect of ancestor; IEA electronic annotation

Genes annotated directly (4):
- BIN2 (bridging integrator 2): involved in, IBA
- DBNL (drebrin like): involved in, IEA
- FARP2 (FERM, ARH/RhoGEF and pleckstrin domain protein 2): involved in, IEA
- SH3PXD2B (SH3 and PX domains 2B): involved in, IEA
